Organism: Homo sapiens
Source: miEAA, miRWalk GO mature

microRNAs (33):
hsa-miR-20a-5p, hsa-miR-215-5p, hsa-miR-92a-3p, hsa-miR-106b-5p, hsa-miR-30c-5p, hsa-miR-210-3p, hsa-miR-7-5p, hsa-miR-9-5p, hsa-miR-155-5p, hsa-miR-124-3p, hsa-miR-27b-3p, hsa-miR-335-5p, hsa-miR-130a-3p, hsa-miR-93-5p, hsa-miR-802, hsa-miR-26b-5p, hsa-miR-15a-5p, hsa-miR-21-5p, hsa-miR-199a-3p, hsa-miR-130b-3p, hsa-miR-505-3p, hsa-miR-16-5p, hsa-miR-30b-5p, hsa-miR-146a-5p, hsa-miR-17-5p,
hsa-miR-148b-3p, hsa-miR-138-5p, hsa-miR-29a-3p, hsa-miR-192-5p, hsa-let-7a-5p, hsa-miR-146b-5p, hsa-miR-141-3p, hsa-let-7b-5p

microRNA set: GO0010744 positive regulation of macrophage derived foam cell differentiation
